# decreased size of the rhombic lip

Organism: Xenopus laevis
Source: Xenbase phenotype annotations

An abnormal reduction in the size of the rhombic lip.

Genes whose perturbation gives this phenotype (1):
- tcf7l1.L (transcription factor 7 like 1 L homeolog): transgenesis PMID:38860486

Identifier: XPO:0128936
Synonyms: abnormally small rhombic lip
